Organism: Bos taurus
Source: Gene Ontology annotations
Aspect: cellular component
Evidence codes: ISS sequence or structural similarity

Genes annotated directly (1):
- FTL: part of, ISS

GO term: ferritin complex
A protein complex that binds iron and acts as a major iron storage system. There are three major subclasses of ferritins: the classical ferritins (Ftn), the heme-containing bacterioferritins (Bfr) and the DNA-binding proteins from starved cells (Dps). Ftn and Bfr are made of 24 subunits, whereas Dps are smaller with 12 subunits. Ftn is found in most kindoms, while Bfr and Dps are restricted to prokaryotes.
Identifier: GO:0070288
Parent terms: is a protein-containing complex
